Gene list: positive regulation of mrna metabolic process
Species: Homo sapiens
Database: Harmonizome dataset GO Biological Process Annotations 2015
Description: Any process that activates or increases the frequency, rate or extent of mRNA metabolic process. (Gene Ontology, GO_1903313)
Link: http://amigo.geneontology.org/amigo/term/GO:1903313
Set type: biological process

Genes (40):
- AGO2 (argonaute RISC catalytic component 2)
- BTG2 (BTG anti-proliferation factor 2)
- CCNB1 (cyclin B1)
- CDC73 (cell division cycle 73)
- CELF3 (CUGBP Elav-like family member 3)
- CELF4 (CUGBP Elav-like family member 4)
- CNOT1 (CCR4-NOT transcription complex subunit 1)
- CNOT7 (CCR4-NOT transcription complex subunit 7)
- CNOT8 (CCR4-NOT transcription complex subunit 8)
- CPEB3 (cytoplasmic polyadenylation element binding protein 3)
- DAZAP1 (DAZ associated protein 1)
- GTPBP1 (GTP binding protein 1)
- HMX2 (H6 family homeobox 2)
- HSPA8 (heat shock protein family A (Hsp70) member 8)
- LEO1 (LEO1 component of Paf1/RNA polymerase II complex)
- LMNTD2 (lamin tail domain containing 2)
- NANOS1 (nanos C2HC-type zinc finger 1)
- NANOS2 (nanos C2HC-type zinc finger 2)
- NANOS3 (nanos C2HC-type zinc finger 3)
- NCBP1 (nuclear cap binding protein subunit 1)
- OBI1 (ORC ubiquitin ligase 1)
- PABPC1 (poly(A) binding protein cytoplasmic 1)
- PAF1 (PAF1 component of Paf1/RNA polymerase II complex)
- PNPT1 (polyribonucleotide nucleotidyltransferase 1)
- POLR2G (RNA polymerase II subunit G)
- PRPF19 (pre-mRNA processing factor 19)
- RBMX (RNA binding motif protein X-linked)
- SF3B4 (splicing factor 3b subunit 4)
- SLC39A5 (solute carrier family 39 member 5)
- SNRNP70 (small nuclear ribonucleoprotein U1 subunit 70)
- SNW1 (SNW domain containing 1)
- THRAP3 (thyroid hormone receptor associated protein 3)
- TNRC6B (trinucleotide repeat containing adaptor 6B)
- TNRC6C (trinucleotide repeat containing adaptor 6C)
- TOB1 (transducer of ERBB2, 1)
- TRA2B (transformer 2 beta homolog)
- ZC3HAV1 (zinc finger CCCH-type containing, antiviral 1)
- ZFP36 (ZFP36 zinc finger CCCH-type)
- ZFP36L2 (ZFP36 like 2 zinc finger CCCH-type)
- ZFP64 (ZFP64 zinc finger protein)
